Organism: Canis lupus familiaris
Source: Gene Ontology annotations
Aspect: biological process
Evidence codes: IEA electronic annotation

Genes annotated directly (2):
- CDHR2 (cadherin related family member 2): involved in, IEA
- CDHR5 (cadherin related family member 5): involved in, IEA

GO term: intermicrovillar adhesion
The cell-cell adhesion process by which adjacent microvilli attach to each other through Ca(2+)-dependent adhesion links made of protocadherin-24 and mucin-like protocadherin.
Identifier: GO:0090675
Parent terms: is a homotypic cell-cell adhesion; part of brush border assembly
